progressive myoclonus epilepsy 9
Xenopus tropicalis, Alliance of Genome Resources disease annotations

A progressive myoclonus epilepsy characterized by childhood-onset severe myoclonic and tonic-clonic seizures and early-onset ataxia that has material basis in homozygous or compound heterozygous mutation in the LMNB2 gene on chromosome 19p13.3.

Identifier: DOID:0111450
Synonyms: EMP9; EPM9; PME type 9; progressive myoclonic epilepsy 9; progressive myoclonic epilepsy due to LMNB2 deficiency; progressive myoclonic epilepsy type 9
Parent terms: is a autosomal recessive disease; is a progressive myoclonus epilepsy
Evidence codes: IEA electronic annotation

Associated genes (1):
- lmnb2 (lamin B2): implicated via orthology, IEA based on LMNB2 (Hsa)
